Relations of Homo sapiens C16orf46 in curated interaction databases, through Pathway Commons

C16orf46 interacts with ANKRA2 (IntAct) [PMID 35044719]; FAT3 (IntAct/BioGRID) [PMID 28514442, 33961781]; SNRPB (IntAct/BioGRID) [PMID 30021884].